histone H3T3 kinase activity
Bos taurus, Gene Ontology annotations

Catalysis of the reaction: histone H3-threonine (position 3) + ATP = histone H3-phosphothreonine (position 3) + ADP. This reaction is the addition of a phosphate group to the threonine residue at position 3 of histone H3.

Identifier: GO:0072354
Synonyms: histone H3-T3 kinase activity; histone kinase activity (H3-T3 specific); histone threonine kinase activity (H3-T3 specific); histone-threonine kinase activity (H3-T3 specific)
Parent terms: is a protein serine/threonine kinase activity; is a histone H3 kinase activity
Aspect: molecular function
Evidence codes: IBA biological aspect of ancestor; IEA electronic annotation; ISS sequence or structural similarity

Genes annotated directly (1):
- HASPIN (histone H3 associated protein kinase): enables, IBA; IEA; ISS
